# positive regulation of regulated secretory pathway (GO:1903307)

Organism: Homo sapiens
Source: miEAA, GO Annotations indirect mature

microRNAs (182):
hsa-miR-3127-5p, hsa-miR-6835-5p, hsa-miR-4768-3p, hsa-miR-661, hsa-miR-6895-5p, hsa-miR-4433a-3p, hsa-miR-6752-5p, hsa-miR-6840-3p, hsa-let-7b-5p, hsa-miR-6783-5p, hsa-miR-211-5p, hsa-miR-6756-5p, hsa-miR-4651, hsa-miR-6782-5p, hsa-miR-92a-3p, hsa-miR-214-3p, hsa-miR-5010-5p, hsa-miR-6893-5p, hsa-miR-4716-3p, hsa-miR-6794-5p, hsa-miR-1909-3p, hsa-miR-16-5p, hsa-miR-5007-5p, hsa-miR-6890-3p, hsa-miR-194-3p,
hsa-miR-7111-5p, hsa-miR-1-3p, hsa-miR-4723-5p, hsa-miR-31-5p, hsa-miR-320a-3p, hsa-miR-129-5p, hsa-miR-625-5p, hsa-miR-6887-3p, hsa-miR-224-5p, hsa-miR-6798-5p, hsa-miR-582-5p, hsa-miR-4514, hsa-miR-4726-3p, hsa-miR-204-5p, hsa-miR-504-5p, hsa-miR-6870-5p, hsa-miR-29b-1-5p, hsa-miR-1292-3p, hsa-miR-25-3p, hsa-miR-4472, hsa-miR-6730-5p, hsa-miR-7-5p, hsa-miR-4279, hsa-miR-195-5p, hsa-miR-3180-5p,
hsa-miR-4763-3p, hsa-miR-4726-5p, hsa-miR-6743-3p, hsa-miR-10b-5p, hsa-miR-339-5p, hsa-miR-1207-5p, hsa-miR-3126-5p, hsa-miR-4638-5p, hsa-miR-9500, hsa-miR-3918, hsa-miR-1304-3p, hsa-miR-6751-5p, hsa-miR-6736-5p, hsa-miR-1275, hsa-miR-4271, hsa-miR-376a-3p, hsa-miR-32-5p, hsa-miR-6859-5p, hsa-miR-582-3p, hsa-miR-6783-3p, hsa-miR-4665-5p, hsa-miR-363-3p, hsa-miR-367-3p, hsa-miR-766-3p, hsa-miR-1307-3p,
hsa-miR-500a-3p, hsa-miR-6132, hsa-miR-5087, hsa-miR-3916, hsa-miR-542-3p, hsa-miR-124-3p, hsa-miR-335-5p, hsa-miR-3125, hsa-miR-4725-3p, hsa-miR-6780a-3p, hsa-miR-2276-3p, hsa-miR-6764-5p, hsa-miR-6892-3p, hsa-miR-4797-5p, hsa-miR-6808-5p, hsa-miR-4707-5p, hsa-miR-4447, hsa-miR-7152-5p, hsa-miR-92a-2-5p, hsa-miR-7113-3p, hsa-miR-3160-5p, hsa-miR-215-5p, hsa-miR-665, hsa-miR-3664-3p, hsa-miR-7150,
hsa-miR-6864-3p, hsa-miR-3153, hsa-miR-4525, hsa-miR-4485-5p, hsa-miR-4524a-3p, hsa-miR-4524b-3p, hsa-miR-15b-5p, hsa-miR-3074-5p, hsa-miR-766-5p, hsa-miR-4736, hsa-miR-6849-3p, hsa-miR-3692-3p, hsa-miR-3672, hsa-miR-6077, hsa-miR-6855-5p, hsa-miR-15a-5p, hsa-miR-6510-5p, hsa-miR-424-5p, hsa-miR-134-5p, hsa-miR-193b-5p, hsa-miR-1296-3p, hsa-miR-6720-5p, hsa-miR-6742-3p, hsa-miR-6795-3p, hsa-miR-5698,
hsa-miR-6842-5p, hsa-miR-1343-3p, hsa-miR-6803-5p, hsa-miR-6885-3p, hsa-miR-411-5p, hsa-miR-3170, hsa-miR-4755-3p, hsa-miR-4685-3p, hsa-miR-10a-5p, hsa-miR-122-3p, hsa-miR-6838-5p, hsa-miR-6836-5p, hsa-miR-26b-5p, hsa-miR-4692, hsa-miR-6778-3p, hsa-miR-1915-3p, hsa-miR-6741-3p, hsa-miR-7110-5p, hsa-miR-8055, hsa-miR-4645-5p, hsa-miR-6890-5p, hsa-miR-6748-3p, hsa-miR-6722-3p, hsa-miR-153-5p, hsa-miR-4640-5p,
hsa-miR-192-5p, hsa-miR-6826-3p, hsa-miR-4469, hsa-miR-508-5p, hsa-miR-6780b-5p, hsa-miR-4701-3p, hsa-miR-767-5p, hsa-miR-6776-5p, hsa-miR-6875-5p, hsa-miR-608, hsa-miR-4673, hsa-miR-4287, hsa-miR-4284, hsa-miR-6733-5p, hsa-miR-4518, hsa-miR-375-3p, hsa-miR-497-5p, hsa-miR-92b-3p, hsa-miR-6867-3p, hsa-miR-6739-5p, hsa-miR-610, hsa-miR-6832-3p, hsa-miR-1262, hsa-miR-940, hsa-miR-6766-5p,
hsa-miR-7703, hsa-miR-7845-5p, hsa-miR-6512-3p, hsa-miR-6832-5p, hsa-miR-4793-3p, hsa-miR-1281, hsa-miR-1266-5p
